GO term: L-glutamate catabolic process
Species: Macaca mulatta
Database: Gene Ontology annotations
Description: The chemical reactions and pathways resulting in the breakdown of L-glutamate.
Identifier: GO:0006538
Synonyms: glutamate breakdown; glutamate catabolism; glutamate degradation; glutamic acid catabolic process; glutamic acid catabolism
Parent terms: is a glutamate metabolic process; is a amino acid catabolic process; is a dicarboxylic acid catabolic process; is a proteinogenic amino acid catabolic process
Aspect: biological process
Evidence codes: IBA biological aspect of ancestor; IEA electronic annotation

Genes annotated directly (4):
- GLUD1 (glutamate dehydrogenase 1): involved in, IEA; IBA
- RIMKLA (ribosomal modification protein rimK like family member A): involved in, IEA
- ALDH18A1 (aldehyde dehydrogenase 18 family member A1): involved in, IEA
- PYCR1 (pyrroline-5-carboxylate reductase 1): involved in, IEA
